mmu-miR-26a-2-3p
Mus musculus, DIANA-TarBase v9

Targets supported by HITS-CLIP (3):
Tmbim6, Spag9, Sub1
